Gene set: LINC01154
Species: Homo sapiens
Database: Enrichr library lncHUB lncRNA Co-Expression
Set type: genes whose expression correlates most with the named gene across public RNA-seq samples
Resource: https://amp.pharm.mssm.edu/lnchub/

Genes (100):
SYNM, PGM5, MYOCD, ALDH1B1, CALD1, PLN, PDLIM3, TSPAN2, ACTN1, GID4, ILK, LMOD1, FILIP1L, ANGPTL1, TAF10, ITGA8, GPR21, DSTN, BAG2, HMCN2, MYH11, C11orf96, ADRB3, RASSF3, RAB9B,
FBXL22, IL17B, NDE1, GIPC3, ITGA7, NEXN, SORBS1, ITGA5, CDC42EP3, FLNA, RBPMS, PTGES3L, VCL, GTF2A1L, SVIL, C8orf88, SBSPON, LSM11, CASQ2, PDLIM7, PLEKHO1, SPEG, CFL2, MICAL1, SEL1L2,
PPP1R12A, DMPK, IRAG1, KANK2, PRDM6, FILIP1, DES, SPOP, CNN1, PALLD, SGCA, PPP1R12B, ACTA2, PPP1R14A, JPH2, RAB23, TPM1, SMTN, MYL9, SMIM10, RAP1A, CSRP1, CACNA1C, MRGPRF, TGFB1I1,
ARHGAP10, ACTG2, POPDC2, TAGLN, AOC3, FLNC, FERMT2, MSRB3, NEURL1B, DACT3, ITGB1BP2, POPDC1, RASL12, TSHB, KCNMB1, NIBAN1, SYNPO2, TPM2, PCSK7, SLMAP, RBFOX3, ACTC1, ASB2, MYLK, MAP3K20
